protein import
Homo sapiens, Harmonizome dataset GO Biological Process Annotations 2015

The targeting and directed movement of proteins into a cell or organelle. Not all import involves an initial targeting event. (Gene Ontology, GO_0017038)

Link: http://amigo.geneontology.org/amigo/term/GO:0017038
Set type: biological process

Genes (101):
GPIHBP1, PEX19, SNUPN, JAK3, LMNA, HSP90AA1, TIMM44, TIMM22, RERE, NUP93, NDUFA13, F2R, NUP214, TXNIP, TOMM7, APOE, SYK, KPNA5, PHIP, KPNA3, FYB1, HIKESHI, FGF9, PPP3CA, TOMM22,
HSPA4, PEX1, KPNA2, TMCO6, NUP155, IPO7, TIMM21, PEX12, TIMM10, ING1, TCF7L2, PRICKLE1, IPO9, TOB1, AGT, PEX26, JAK2, IPO11, KPNA4, NOP58, PPP1R10, TNPO3, RPL23, TIMM9, MAPK1,
RANBP17, DNLZ, PML, STAT3, PTTG1IP, PEX5, CHCHD4, EGF, CFL1, LONP2, JUN, RANBP2, CBLB, TSC2, KPNA6, PEX14, IPO5, PIK3R1, MCM3AP, KPNA7, DAG1, HTT, SIX2, PEX2, TGFB1,
PDIA3, TRPS1, SNX33, PAM16, PEX7, TGFB2, PEX10, IPO13, RAB8B, PEX3, RPAIN, SAMM50, PEX5L, PEX16, SPTBN1, NCKIPSD, CLU, TGFB3, KPNB1, RAN, TPR, SPRN, DRD1, KPNA1, HES1,
ZFYVE9
